Disease: status asthmaticus
Species: Rattus norvegicus
Database: Rat Genome Database disease ontology annotations
Description: An acute asthma that is characterized by an acute episode with a progressive severity that is poorly responsive to standard therapeutic measures, regardless of disease severity or phenotypic variant.
Identifier: DOID:9362
Synonyms: Asthmatic Crises; Asthmatic Crisis; Asthmatic Shock; Asthmatic Shocks; asthma with status asthmaticus; severe asthma attack
Parent terms: is a acute asthma
Evidence codes: ISO sequence orthology

Genes annotated directly (4):
- Il5 (interleukin 5): ISO PMID:10934091
- Mpo (myeloperoxidase): ISO PMID:10731862
- Ifng (interferon gamma): resistance, ISO PMID:20817868
- Il1b (interleukin 1 beta): ISO PMID:9927362
